Organism: Drosophila melanogaster
Source: Alliance of Genome Resources curated wild-type expression

Genes expressed here (271):
- TfAP-2: (third instar larval stage, immunohistochemistry) PMID:27829368; (third instar larval stage, RNA in situ) PMID:9867351
- Gdh: (third instar larval stage, RNA in situ) PMID:10992165
- Pgant4 (Polypeptide N-Acetylgalactosaminyltransferase 4): (third instar larval stage, RNA in situ) PMID:16251381
- GEFmeso: (third instar larval stage, RNA in situ) PMID:16581976
- Debcl: (third instar larval stage, RT-PCR) PMID:10639136
- CG31776: (third instar larval stage, RNA in situ) PMID:16251381
- da: (larval stage, immunohistochemistry) PMID:7600969; (larval stage, western) PMID:8217842
- esg (escargot): (embryonic stage 16, RNA in situ) PMID:8375329; (embryonic stage 14, RNA in situ) PMID:8375329; 4 more
- krz: (third instar larval stage, immunohistochemistry) PMID:21437272
- trh: (third instar larval stage, in situ reporter) PMID:17187773; (prepupal stage, immunohistochemistry) PMID:17187773; 1 more
- RabX6: (third instar larval stage, in situ reporter) PMID:22844416
- Drak (Death-associated protein kinase related): (third instar larval stage, RNA in situ) PMID:20573980
- odd: (third instar larval stage, in situ reporter) PMID:10357895; (third instar larval stage, RNA in situ) PMID:14597202; 1 more
- sona: (third instar larval stage, immunohistochemistry) PMID:27535473; (third instar larval stage, in situ reporter) PMID:27535473; 1 more
- trn: (third instar larval stage, northern) PMID:8253267
- Rab18: (third instar larval stage, in situ reporter) PMID:22844416; (third instar larval stage, in situ reporter) PMID:22000105
- Apc2: (larval stage, RNA in situ) PMID:10526234
- btd: (first instar larval stage, in situ reporter) PMID:27578786; (third instar larval stage, in situ reporter) PMID:20585625; 5 more
- Rm62: (first instar larval stage, western) PMID:20196121; (third instar larval stage, western) PMID:20196121
- CG15611: (prepupal stage P3, RNA in situ) PMID:20851182
- PI31: (third instar larval stage, RNA in situ) PMID:23560084
- ato: (prepupal stage, transcript expression) PMID:8324823; (larval stage, transcript expression) PMID:8324823; 2 more
- C1GalTA: (larval stage, RT-PCR) PMID:18824562
- CG15012: (third instar larval stage, RNA in situ) PMID:23560084
- POSH: (wandering third instar larval stage, RNA in situ) PMID:11868902; (third instar larval stage, RNA in situ) PMID:11868902
- nkd: (larval stage, northern) PMID:10693810
- Su(H): (third instar larval stage, RNA in situ) PMID:1617730
- mthl6: (third instar larval stage, RNA in situ) PMID:22711569
- fz: (third instar larval stage, in situ reporter) PMID:7555705; (pupal stage, in situ reporter) PMID:7555705
- mid: (third instar larval stage, RNA in situ) PMID:14623236
- dve: (prepupal stage, in situ reporter) PMID:24144920; (prepupal stage P3, immunohistochemistry) PMID:17950268; 1 more
- bi: (third instar larval stage, in situ reporter) PMID:9108065; (third instar larval stage, in situ reporter) PMID:8582614; 1 more
- Tab2: (third instar larval stage, in situ reporter) PMID:12324946
- cype: (third instar larval stage, in situ reporter) PMID:11514451
- nrm: (third instar larval stage, in situ reporter) PMID:8398154
- Rab8: (third instar larval stage, in situ reporter) PMID:22844416; (third instar larval stage, in situ reporter) PMID:22000105
- Hexim: (third instar larval stage, immunohistochemistry) PMID:22379134
- zfh2: (third instar larval stage, immunohistochemistry) PMID:24144920
- sick: (third instar larval stage, RNA in situ) PMID:23560084
- ph-d: (third instar larval stage, RNA in situ) PMID:28305949; (third instar larval stage, immunohistochemistry) PMID:28305949
- nub: (third instar larval stage, immunohistochemistry) PMID:12051824; (larval stage, in situ reporter) PMID:12385754; 1 more
- kek5: (larval stage, immunohistochemistry) PMID:19013143
- Rab5: (third instar larval stage, in situ reporter) PMID:22000105; (third instar larval stage, in situ reporter) PMID:22844416
- Lectin-galC1: (larval stage, RT-PCR) PMID:16475980
- Rab32: (third instar larval stage, in situ reporter) PMID:22844416
- Rab6 (Rab6): (third instar larval stage, in situ reporter) PMID:22000105; (third instar larval stage, in situ reporter) PMID:22844416
- Art4: (third instar larval stage, in situ reporter) PMID:17459088
- crn: (larval stage, immunohistochemistry) PMID:17178401
- Nsf2: (larval stage, RNA in situ) PMID:7624376
- ase: (third instar larval stage, RNA in situ) PMID:8565817; (third instar larval stage, immunohistochemistry) PMID:8565817
- repo: (third instar larval stage, immunohistochemistry) PMID:7607085
- OSCP1 (Organic solute carrier partner 1): (third instar larval stage, immunohistochemistry) PMID:24939707
- mthl10: (third instar larval stage, RNA in situ) PMID:22711569; (embryonic stage 13, RNA in situ) PMID:22711569; 2 more
- Cka: (third instar larval stage, RNA in situ) PMID:23560084
- cbt: (third instar larval stage, RNA in situ) PMID:21494610
- bnl: (third instar larval stage, RNA in situ) PMID:23560084
- Tet: (third instar larval stage, RNA in situ) PMID:23560084
- prg: (third instar larval stage, RNA in situ) PMID:28011160
- Scr: (larval stage, protein expression) PMID:1346755
- lbe: (third instar larval stage, immunohistochemistry) PMID:17205126; (prepupal stage P1, immunohistochemistry) PMID:17205126
- g: (third instar larval stage, RNA in situ) PMID:10659786
- Nckx30C: (third instar larval stage, northern) PMID:10545508
- Stim: (third instar larval stage, RNA in situ) PMID:18950512
- inv: (third instar larval stage, in situ reporter) PMID:8582614
- Pgant6: (third instar larval stage, RNA in situ) PMID:16251381
- Pgant35A: (third instar larval stage, RNA in situ) PMID:16251381
- Rab1: (third instar larval stage, in situ reporter) PMID:22000105; (third instar larval stage, in situ reporter) PMID:22844416
- 18w: (third instar larval stage, in situ reporter) PMID:7848870
- bib: (larval stage, immunohistochemistry) PMID:18760387; (larval stage, in situ reporter) PMID:18760387
- upd1: (third instar larval stage, in situ reporter) PMID:8582614; (third instar larval stage, in situ reporter) PMID:7892602
- brm: (third instar larval stage, immunohistochemistry) PMID:12645932
- Dll: (third instar larval stage, in situ reporter) PMID:34409041; (third instar larval stage, immunohistochemistry) PMID:24144920; 3 more
- Fs: (third instar larval stage, RNA in situ) PMID:19241394
- dally: (third instar larval stage, in situ reporter) PMID:8582281; (third instar larval stage, RNA in situ) PMID:8582281
- ds: (embryonic stage 14, in situ reporter) PMID:7601355; (third instar larval stage, in situ reporter) PMID:7601355
- CG13707: (third instar larval stage, RNA in situ) PMID:23560084
- eIF4A: (third instar larval stage, immunohistochemistry) PMID:14760701
- CG7695: (third instar larval stage, RNA in situ) PMID:23560084
- Mmp2: (wandering third instar larval stage, RNA in situ) PMID:12530966
- Sox21b: (third instar larval stage, RNA in situ) PMID:11731252
- Calr: (third instar larval stage, RNA in situ) PMID:14508319
- Nrt: (third instar larval stage, immunohistochemistry) PMID:2100266
- sog: (larval stage, RNA in situ) PMID:9012523
- sna: (embryonic stage 15, immunohistochemistry) PMID:8620833
- Antp: (larval stage, protein expression); (early third instar larval stage, immunohistochemistry) PMID:15013806; 4 more
- rn: (third instar larval stage, in situ reporter) PMID:23825964; (third instar larval stage, in situ reporter) PMID:22379134; 4 more
- eyg: (third instar larval stage, RNA in situ) PMID:12756177; (third instar larval stage, RNA in situ) PMID:18275947; 1 more
- mats: (third instar larval stage, immunohistochemistry) PMID:18245354
- Rab19: (third instar larval stage, in situ reporter) PMID:22844416
- Ldh: (prepupal stage, protein function) PMID:9094207
- ex: (larval stage, immunohistochemistry) PMID:8269855
- Rab10: (third instar larval stage, in situ reporter) PMID:22844416; (third instar larval stage, in situ reporter) PMID:22000105
- bab2: (pharate adult stage, in situ reporter) PMID:23825964; (third instar larval stage, in situ reporter) PMID:23825964; 3 more
- Rab30: (third instar larval stage, in situ reporter) PMID:22844416
- Rab14: (third instar larval stage, in situ reporter) PMID:22844416; (third instar larval stage, in situ reporter) PMID:22000105
- Sans: (larval stage, RNA in situ) PMID:19270738
- fz3: (third instar larval stage, transcript expression) PMID:10704878; (early third instar larval stage, RNA in situ) PMID:10498678
- Rab3: (third instar larval stage, in situ reporter) PMID:22844416
- dac: (early third instar larval stage, immunohistochemistry) PMID:17643406; (third instar larval stage, immunohistochemistry) PMID:18495104; 1 more
- RYBP: (third instar larval stage, immunohistochemistry) PMID:16125914; (third instar larval stage, RNA in situ) PMID:16125914; 1 more
- disco: (early third instar larval stage, RNA in situ) PMID:17643406; (third instar larval stage, immunohistochemistry) PMID:1901263
- rl: (third instar larval stage, RNA in situ) PMID:15965980
- cpo: (third instar larval stage, transcript expression) PMID:17553483
- SP1029: (third instar larval stage, transcript expression) PMID:17553483
- tkv: (larval stage, RNA in situ) PMID:8044839
- CG30371 (uncharacterized protein): (third instar larval stage, RNA in situ) PMID:23560084
- PIG-T: (third instar larval stage, in situ reporter) PMID:12324946
- Pu: (third instar larval stage, in situ reporter) PMID:19387565
- chinmo: (third instar larval stage, RNA in situ) PMID:23560084
- Rala: (third instar larval stage, RNA in situ) PMID:10427090
- Rab26: (third instar larval stage, in situ reporter) PMID:22844416
- alpha-Cat (alpha Catenin): (third instar larval stage, immunohistochemistry) PMID:8501118
- CG10947 (uncharacterized protein): (third instar larval stage, RNA in situ) PMID:23560084
- mirr (mirror): (third instar larval stage, in situ reporter) PMID:8582614
- ap: (larval stage, in situ reporter) PMID:1349545; (larval stage, in situ reporter) PMID:12385754; 1 more
- Dp: (third instar larval stage, RNA in situ) PMID:8537434
- tau: (larval stage, western) PMID:11578871
- al: (third instar larval stage, RNA in situ) PMID:8098308
- CG1631: (third instar larval stage, in situ reporter) PMID:12324946
- hry: (larval stage, in situ reporter) PMID:11454764
- ct: (third instar larval stage, immunohistochemistry) PMID:8330519
- Rpt2: (third instar larval stage, RNA in situ) PMID:16410550
- hid: (prepupal stage, immunohistochemistry) PMID:24144920
- dpp: (larval stage, in situ reporter) PMID:7969450; (third instar larval stage, transcript expression) PMID:2177439; 6 more
- Diap1: (wandering third instar larval stage, in situ reporter)
- sd: (wandering third instar larval stage, RNA in situ) PMID:23389965; (wandering third instar larval stage, immunohistochemistry) PMID:23389965
- ac: (pupal stage, immunohistochemistry) PMID:18586088; (third instar larval stage, immunohistochemistry) PMID:18586088
- Snr1: (third instar larval stage, immunohistochemistry) PMID:12645932
- Pgant7: (third instar larval stage, RNA in situ) PMID:16251381
- lama: (early third instar larval stage, RNA in situ) PMID:16077094
- NetA (Netrin-A): (embryonic stage 14, RNA in situ) PMID:8780645; (embryonic stage 13, RNA in situ) PMID:8780645
- L: (larval stage, immunohistochemistry) PMID:32641295
- SoxN: (third instar larval stage, immunohistochemistry) PMID:11731252
- psq: (third instar larval stage, in situ reporter) PMID:8557044; (third instar larval stage, RNA in situ) PMID:8557044
- PRAS40: (third instar larval stage, RT-PCR) PMID:22264732
- Pka-C3: (larval stage, in situ reporter) PMID:8601490
- l(2)40Aa: (third instar larval stage, in situ reporter) PMID:8582614
- Rab11: (third instar larval stage, in situ reporter) PMID:22844416; (third instar larval stage, immunohistochemistry) PMID:19039786; 1 more
- Piezo (piezo): (third instar larval stage, RNA in situ) PMID:23560084
- lz (lozenge): (prepupal stage P2, immunohistochemistry) PMID:10707973; (prepupal stage P3, immunohistochemistry) PMID:10707973; 1 more
- amd: (larval stage, RNA in situ) PMID:7729591
- Ten-m: (wandering third instar larval stage, immunohistochemistry) PMID:9142491
- disco-r: (third instar larval stage, RNA in situ) PMID:23560084; (early third instar larval stage, RNA in situ) PMID:17643406
- Gp150: (third instar larval stage, in situ reporter) PMID:12324943
- eIF6: (third instar larval stage, RNA in situ) PMID:23560084
- Rab4: (third instar larval stage, in situ reporter) PMID:22844416
- Gprk2 (G protein-coupled receptor kinase 2): (wandering third instar larval stage, RNA in situ) PMID:17483466
- mam: (third instar larval stage, immunohistochemistry) PMID:8725234; (larval stage, RNA in situ) PMID:8919747
- Rab27: (third instar larval stage, in situ reporter) PMID:22844416
- fj: (third instar larval stage, RNA in situ) PMID:7555705; (third instar larval stage, RNA in situ) PMID:8606003; 6 more
- wg: (larval stage, transcript expression) PMID:8424170; (late third instar larval stage, RNA in situ) PMID:11335117; 3 more
- Pgant9: (third instar larval stage, RNA in situ) PMID:16251381
- chn: (third instar larval stage, immunohistochemistry) PMID:21762412
- tfc: (third instar larval stage, RNA in situ) PMID:23560084
- Hipk: (wandering third instar larval stage, in situ reporter) PMID:24631217
- tio: (third instar larval stage, RNA in situ) PMID:19097089; (third instar larval stage, immunohistochemistry) PMID:19097089
- sbb: (larval stage, RNA in situ) PMID:10880478
- Delta: (third instar larval stage, in situ reporter) PMID:10357942
- Wnt5: (embryonic stage 11, RNA in situ) PMID:1358729
- vn (vein): (third instar larval stage, RNA in situ) PMID:23479629; (larval stage, RNA in situ) PMID:8806825; 1 more
- ph-p: (third instar larval stage, immunohistochemistry) PMID:28305949; (third instar larval stage, RNA in situ) PMID:28305949
- Rab7 (Rab7): (third instar larval stage, in situ reporter) PMID:22844416
- Lamtor3: (larval stage, RNA in situ) PMID:18823331
- x16: (third instar larval stage, transcript expression) PMID:10640718
- boi: (third instar larval stage, RNA in situ) PMID:23560084
- glob1: (third instar larval stage, immunohistochemistry) PMID:26426154
- hth: (third instar larval stage, in situ reporter) PMID:12324945; (third instar larval stage, immunohistochemistry) PMID:18495104; 5 more
- mth: (third instar larval stage, RNA in situ) PMID:22711569
- ss: (third instar larval stage, RNA in situ) PMID:9573046
- RecQ4: (third instar larval stage, in situ reporter) PMID:18755177
- nop5: (third instar larval stage, transcript expression) PMID:10640717
- Nos: (third instar larval stage, protein function) PMID:8929533; (prepupal stage, protein function) PMID:8929533; 1 more
- GlcT: (third instar larval stage, RNA in situ) PMID:23560084
- slow: (wandering third instar larval stage, RNA in situ) PMID:16077094
- Psn (Presenilin): (third instar larval stage, RNA in situ) PMID:9141085
- Spp: (third instar larval stage, RNA in situ) PMID:15716490
- B-H1: (prepupal stage, immunohistochemistry) PMID:17187773; (third instar larval stage, immunohistochemistry) PMID:17187773
- Rab21: (third instar larval stage, in situ reporter) PMID:22844416
- fd96Cb: (wandering third instar larval stage, RNA in situ) PMID:16077094
- Pen: (wandering third instar larval stage, in situ reporter) PMID:21343364
- E(spl)malpha-BFM (Enhancer of split malpha, Bearded family member): (third instar larval stage, RNA in situ) PMID:10072784
- Gli: (larval stage, immunohistochemistry) PMID:7539719
- Cul5: (third instar larval stage, RNA in situ) PMID:15712282
- daw: (wandering third instar larval stage, RNA in situ) PMID:18820452
- Bfc (Booster for Crq): (third instar larval stage, RNA in situ) PMID:23560084
- Phk-3: (wandering third instar larval stage, RNA in situ) PMID:16077094
- trol: (larval stage, RNA in situ) PMID:10824099
- Cdk1: (third instar larval stage, RNA in situ) PMID:12186645
- lncRNA:CR43174: (third instar larval stage, RNA in situ) PMID:23560084
- Pgant1 (Polypeptide N-Acetylgalactosaminyltransferase 1): (third instar larval stage, RNA in situ) PMID:16251381
- Lim1: (embryonic stage 16, immunohistochemistry) PMID:10534618; (embryonic stage 15, immunohistochemistry) PMID:10534618; 1 more
- how: (third instar larval stage, in situ reporter)
- Pgant5: (third instar larval stage, RNA in situ) PMID:16251381
- bab1: (third instar larval stage, in situ reporter) PMID:7910551; (larval stage, in situ reporter) PMID:10625538; 8 more
- ORMDL: (third instar larval stage, RNA in situ) PMID:12093374
- RNaseZ: (late third instar larval stage, in situ reporter) PMID:23867108
- Swim: (larval stage, RT-PCR) PMID:22203956
- klu: (larval stage, in situ reporter) PMID:10357942; (pupal stage, in situ reporter) PMID:10357942; 3 more
- Irk1: (third instar larval stage, RNA in situ) PMID:12128223
- Bili: (third instar larval stage, RNA in situ) PMID:19572019
- RasGAP1: (third instar larval stage, RNA in situ) PMID:1547500
- lin-52: (third instar larval stage, RNA in situ) PMID:22178095
- Rab9: (third instar larval stage, in situ reporter) PMID:22844416
- sob: (third instar larval stage, RNA in situ) PMID:14597202
- bbg: (wandering third instar larval stage, RNA in situ) PMID:16423565; (wandering third instar larval stage, immunohistochemistry) PMID:16423565
- Src42A: (third instar larval stage, northern) PMID:8682295
- O-fut1: (larval stage, transcript expression) PMID:12526814
- Rab39: (third instar larval stage, in situ reporter) PMID:22000105; (third instar larval stage, in situ reporter) PMID:22844416
- usp: (wandering third instar larval stage, western) PMID:8088449
- Rfx: (P-stage, immunohistochemistry) PMID:11335126
- Wnt6: (late third instar larval stage, RNA in situ) PMID:11335117
- ytr: (third instar larval stage, RNA in situ) PMID:23560084
- kraken: (third instar larval stage, RNA in situ) PMID:9831651
- Rab23: (third instar larval stage, in situ reporter) PMID:22844416
- Pgant3: (third instar larval stage, RNA in situ) PMID:16251381
- Sp1: (third instar larval stage, RNA in situ) PMID:10559487; (prepupal stage, immunohistochemistry) PMID:27578786; 4 more
- Kr: (third instar larval stage, in situ reporter) PMID:12324945
- rho: (third instar larval stage, RNA in situ) PMID:15965980; (wandering third instar larval stage, RNA in situ) PMID:16077094
- fl(2)d: (wandering third instar larval stage, immunohistochemistry) PMID:15778853
- scrt (scratch): (third instar larval stage, northern) PMID:7557390
- sr: (third instar larval stage, in situ reporter) PMID:15537687
- Ser: (third instar larval stage, in situ reporter) PMID:9716725; (third instar larval stage, immunohistochemistry) PMID:9716725
- Hexo1: (third instar larval stage, RNA in situ) PMID:23560084
- mys: (third instar larval stage, RNA in situ) PMID:23560084
- Itpr: (third instar larval stage, immunohistochemistry) PMID:7556937
- tnc: (third instar larval stage, RNA in situ) PMID:20152825
- drm: (third instar larval stage, RNA in situ) PMID:14597202
- boss: (larval stage, immunohistochemistry) PMID:1857416
- E(spl)m4-BFM: (third instar larval stage, RNA in situ) PMID:10072784
- RabX4: (third instar larval stage, in situ reporter) PMID:22844416
- sv: (larval stage, RNA in situ) PMID:9284046
- Rbfox1: (third instar larval stage, in situ reporter) PMID:20226779; (third instar larval stage, immunohistochemistry) PMID:20226779; 1 more
- Prosalpha4: (third instar larval stage, RNA in situ) PMID:16410550
- Sox15: (third instar larval stage, immunohistochemistry) PMID:19232522
- sina: (third instar larval stage, immunohistochemistry) PMID:2146028
- bowl: (larval stage, in situ reporter) PMID:14597202; (third instar larval stage, RNA in situ) PMID:14597202
- CSN1b: (third instar larval stage, RNA in situ) PMID:23560084
- mahe: (wandering third instar larval stage, RT-PCR) PMID:26400611
- otk2: (third instar larval stage, immunohistochemistry) PMID:25010066
- Prp6: (third instar larval stage, RNA in situ) PMID:23560084
- AdoR: (third instar larval stage, RNA in situ) PMID:17368195
- a (arc): (third instar larval stage, in situ reporter) PMID:10790336
- ptc: (third instar larval stage, in situ reporter) PMID:12324945
- Baldspot: (wandering third instar larval stage, RNA in situ) PMID:17666430
- so: (late third instar larval stage, RNA in situ) PMID:10751176
- PolE1: (larval stage, RNA in situ) PMID:21898761
- lft: (third instar larval stage, RNA in situ) PMID:19710173
- Rab35: (third instar larval stage, in situ reporter) PMID:22844416; (third instar larval stage, in situ reporter) PMID:22000105
- sno: (larval stage, immunohistochemistry) PMID:9171377
- en: (third instar larval stage, in situ reporter); (larval stage, transcript expression) PMID:8424170; 2 more
- hbs: (third instar larval stage, RNA in situ) PMID:11684662; (third instar larval stage, immunohistochemistry) PMID:11684662
- tsh (teashirt): (third instar larval stage, immunohistochemistry) PMID:19097089; (early third instar larval stage, RNA in situ) PMID:17643406; 1 more
- EcR: (prepupal stage, protein expression) PMID:8324824
- puc: (third instar larval stage, in situ reporter) PMID:12324941; (larval stage, in situ reporter) PMID:12385754
- Cpr49Ac: (third instar larval stage, transcript expression) PMID:17553483
- RabX1: (third instar larval stage, in situ reporter) PMID:22844416
- Rab2: (third instar larval stage, in situ reporter) PMID:22000105; (third instar larval stage, in situ reporter) PMID:22844416
- gbb: (third instar larval stage, immunohistochemistry) PMID:9636086; (third instar larval stage, RNA in situ) PMID:9636086
- brk: (third instar larval stage, RNA in situ) PMID:10052458
- ckn: (third instar larval stage, RNA in situ) PMID:23560084
- N: (third instar larval stage, immunohistochemistry) PMID:12051824
- pnt (pointed): (third instar larval stage, in situ reporter) PMID:15965980
- CG32333: (third instar larval stage, RNA in situ) PMID:23560084
- Rim2: (third instar larval stage, RNA in situ) PMID:23560084
- tws (twins): (larval stage, northern) PMID:8383623
- spen: (larval stage, immunohistochemistry) PMID:12783785
- E(spl)mbeta-HLH: (third instar larval stage, in situ reporter) PMID:14573519; (third instar larval stage, in situ reporter) PMID:14597202
- CG3961: (third instar larval stage, RNA in situ) PMID:23560084
- mars: (third instar larval stage, RNA in situ) PMID:15261830
- unc-4: (wandering third instar larval stage, RNA in situ) PMID:16077094
- toe: (embryonic stage 12, RNA in situ) PMID:18275947; (third instar larval stage, RNA in situ) PMID:18275947

Further genes annotated to more specific terms (23):
fkh Ubx alphaTub85E ci Met Mmp1 Alr heca rdx Toll-7 pros dsx hh B-H2 grn rgn trx caps Tollo betaTub60D phtm cv-2 Tap42

Structure: leg disc
Imaginal disc that is a precursor of a leg (a ventral thoracic structure of the adult).
Identifier: FBbt:00001780
Synonyms: ventral thoracic disc; ventral thoracic disk
Parent terms: is a imaginal disc; part of larval thoracic segment
Child terms with annotated genes: prothoracic leg disc (19); mesothoracic leg disc (18); metathoracic leg disc (14); leg disc anterior compartment (5); presumptive coxa (8); presumptive coxa-trochanter joint (1); presumptive femur (12); presumptive metatarsus (8); presumptive tarsal segment 2 (14); presumptive tarsal segment 3 (14); presumptive tarsal segment 4 (13); presumptive tarsal segment 5 (14); presumptive tibia (12); presumptive trochanter (8); presumptive unguis (1); leg disc posterior compartment (3); anterior-posterior compartment boundary of the leg disc (5); leg disc dorsal compartment (1); leg disc ventral compartment (2)
